Gene set: inner CP in inferolateral temporal cortex
Species: Homo sapiens
Database: Harmonizome dataset Allen Brain Atlas Prenatal Human Brain Tissue Gene Expression Profiles
Set type: tissue
Association: gene-tissue associations by differential expression of gene across tissues
Measurement: gene expression by microarray

High expression (617):
LOC100130093, KLHL25, PTPRK, OR7G3, PELI3, SPPL3, GET4, SLC22A13, BRPF3, GRHL2, ANKLE2, GPR157, LRFN2, USF1, MAPKBP1, TNFAIP2, LRFN1, CCAR2, SYBU, LGALS8, CYP4A11, PPP1R10, OR8B2, PRECSIT, RBM5,
RASL11B, SLC34A1, KMT2D, ARHGEF25, GPR21, HECTD3, BHLHE40, BAIAP2, KLHL26, CLASP1, OR2Z1, HEATR1, SLITRK5, KRTAP5-3, PELO, OR4D10, EXD3, MOSMO, PIGQ, TRPC7, ANLN, UXS1, OR11H1, USP20, ACTL10,
UBOX5, TRIM77, TEX264, ACTN3, ATP6V1E2, GPR31, TCEANC, BRPF1, JMJD7-PLA2G4B, KRTAP3-3, OSTN, KIAA0513, GPRIN1, YWHAG, CYTIP, MYCBPAP, VPS37B, TESK2, TLX1NB, OR4A47, SH2B1, WDR4, CD164L2, MEGF6, KIRREL1,
TMEM131, NEIL1, PKD1P1, OR51B5, MRTFA, TEC, ASXL1, VSTM2B, PRDX3, IGKV1D-8, CD1D, TSPO, SPINT3, FLJ21408, PATL2, OR2T1, FLG, PIK3CG, DOCK3, TSKU, ZNF48, ACTN2, RIMS4, QSOX1, DHX30,
GGA3, LCOR, LRP1, ADCY3, CNTNAP3P2, KCTD2, NDRG1, LINC01599, FAM241A, EPHX4, E4F1, SLC31A2, KRTAP26-1, NPR2, TMEM140, LOC100294391, TRAPPC12, LILRA4, LHX3, SERHL2, PGLYRP1, FERMT2, CANT1, PCSK9, LRRC2,
ATXN7L1, TMEM259, SLC16A2, PANK4, ZNF385B, WHR1, NDST2, DDX28, OR10V1, CHST15, ZNF786, MACROD1, ASB13, MMEL1, LRRC3C, BBC3, ARMH4, EXOC3L4, ESS2, GAA, FFAR1, USP26, NXNL2, AGPAT4, PAK2,
MACO1, HSPB6, ARHGAP32, LINC00421, AAR2, LOC100131943, TBCEL, IER5L, AOC4P, MAN2A2, SLC16A11, ASB15, SPATA12, KLHL14, AGAP11, ZAR1L, VPS28, RPAP1, SAV1, HHIPL1, SELENOO, CSK, ARL14, ZNF775, COPG1,
VPS37C, MRI1, FAM171A2, DGKI, SOCS7, C3orf80, RYR2, RBM19, CACTIN, SPSB3, CCDC158, LOC727930, HDAC5, VPS18, KRTAP10-1, TNNI3K, STC2, KIRREL3, RPUSD1, FOXK2, CCDC149, GMIP, LCE3A, PXYLP1, SGSM3,
RTF1, FOXJ2, SEMA3F, FRMD3, EFCAB6, INTS10, SUGP2, MUC5AC, PEX16, MAPK7, GPR173, LOC100133131, NEO1, IL38, IL12RB2, OR4C11, ARMCX2, GGA2, SLC25A29, RNF183, MBLAC1, RHCG, PWP2, RAP2B, CCL15,
RPTOR, RUSC1, TMEM198, NIBAN3, LRFN3, BCAT1, BRD2, LRRC14, LIG3, CNTNAP3, ZER1, PLEKHM2, SART1, ZMYND8, ANKH, SGK1, LYSMD1, LRWD1, TMEM121, MATCAP2, DCHS2, LOC100286946, DEDD2, MAP7D1, GTF2H4,
MRPL10, LENG8, ZNF202, MAN1B1, GAS2L1P2, ARHGAP15, MYADML2, ZGPAT, FAHD1, MYBPH, MSL1, LCE6A, SIGIRR, CDK18, PRAMEF7, EIF1AD, SMPD1, PRR13P3, VPS33B, LOC340085, CDIP1, PLXNA4, WDR25, BCL2, EIF4ENIF1,
DORIP1, SLC13A2, RRP12, NCOA1, INTS5, R3HDM2, B4GALT7, SAMD8, CSRP3, GALNT8, SRF, KRTAP10-3, REP15, ARMCX6, RRP1, PPRC1, IGFN1, TSPAN14, TMEM50A, EML1, FOXR2, LRRC26, LHX2, LRFN4, DDX41,
SLC61A1, KLHL8, SLC41A3, FBXO6, ZNF2, WNT2B, C11orf40, PRLH, SLC6A6, CRY2, CNOT10, JMJD7, DAGLB, PCDHB3, OR8I2, INPP5K, ERCC3, FBXO46, PTPN2, PTPRD, TSKS, SNHG17, QRICH1, SLC22A10, LOC100288893,
PPM1G, LINC02875, KRTAP20-3, KRTAP10-11, TEPSIN, ARPC4, LRRC15, IYD, BRME1, OR2Y1, FLJ20518, OR52N5, HIVEP2, HCN1, SNX32, POU5F2, DOK5, SETDB1, CSNK1E, UBALD1, MYLK3, NPY, AGRN, ATG9A, FUT5,
C8A, SPACA1, SLC26A4, TARBP2, SKIC2, FGFBP3, FAM184B, TMEM179, PIK3CD, IKBKG, DHDDS, AFTPH, C1QL3, NELL2, TRPV3, CTDSPL, NLE1, TNFAIP8, ADIPOR2, ST3GAL1, HAND1, KCNE2, CORO7, WNT9A, LONP1,
AICDA, ACLY, CADM3, PER1, RASGEF1C, ARHGEF10L, PRPF40B, TNKS2, CTC1, B3GALT6, AFM, RNF113B, AP1AR, RNF32, LRRIQ3, SYCE1, SCD5, SMPDL3A, GPR52, IL6, OR10J3, SERBP1, ANKRD39, CTDNEP1, ZDHHC18,
FRK, LINC00334, CLDN4, LOC284825, ARHGEF2, YPEL3, TMEM94, TMPRSS13, PAK5, BCR, NUB1, TBP, ACER2, TRIM31, RNF40, CBLB, MMP13, AKT3, PI4KA, MAP3K3, ZNF142, DRICH1, RSPH6A, IZUMO1R, KLF7,
RASSF1, CLCN7, ZBTB34, OR14A16, GPR176, LOC100129616, PPP1R15B, GRB2, INPP5E, KHK, TMEM108, GTF2F1, STK11, B4GALT3, OTOA, ABCA2, NEURL4, KAZN, KDM2B, AOAH, DNMT1, KIFC3, CKAP5, REXO4, METTL24,
SLC26A4-AS1, MGLL, STX5, ASB8, CUL1, CDHR3, DDX5, KRT76, LEFTY1, BIVM, CTTNBP2NL, SSBP2, SFXN3, NKAIN1, CSGALNACT1, LOC389332, KCNMB4, ANAPC5, COX7B2, LGALSL, OSBPL5, C4BPB, NPTX1, PAPPA2, IRAK1,
HERC1, WNT5B, SLC6A19, GHRHR, DYNC1I1, SLC45A2, STARD5, ASMTL-AS1, OSBP2, SCAF1, PPP3R2, CPVL, ZNF689, ARRDC1-AS1, REEP1, METTL13, PIK3IP1, PRPF6, KIF16B, RNF5P1, PPP6R2, FRMD5, RRN3P3, INHBA, DNAJC14,
MTMR9LP, FHL2, PKDCC, EIF3D, ZNF282, KIF3C, TFE3, OR13C8, GRM3, ARFGAP1, ANKS1B, FAM47A, FHL3, TMEM145, ZNF780A, HCG9, GTF2IRD1, ADD2, POLR1E, CLIP2, KLHL1, APBB3, LBX2, ENDOV, RNF31,
UBQLN4, C1orf159, FHIP1B, CHERP, UNC13C, WWC1, FYRD1, BCAR1, RGS6, OR4P4, DDX51, EDC4, SLC35B4, P4HTM, CNTFR-AS1, MYO9A, ACIN1, SH2D4A, PEX6, FLRT2, TTF1, DTX4, ZNF773, FARSA, PRKRIP1,
TUBGCP6, MED22, ATP2B2, CHPF2, KIAA0087, CEP85, EFTUD2, HRH2, PRSS55, C1orf94, PWP1, UNC5C, GON4L, CDK5R1, DTD2, HAGLR, SLC27A3, KAT14, TLR9, KRTAP4-5, YLPM1, PQBP1, PCNX2, MPP3, INHBE,
NMRAL1, TMEM63B, SSU72P1, RASL10A, CHSY3, KLHL32, YARS1, LOC644794, LOC100133299, MOGAT3, CERCAM, PCDHGA7, AKAP13, TMEM150C, UQCC4, TBC1D8, DCUN1D3, RPUSD2, LINC00294, UAP1, STX4, DUSP18, ARHGAP23, ACP7, DPYSL5,
JAG2, LOXL3, VPS16, LRRTM4, NR2C2AP, SDHAP1, SSBP3, MYLIP, OR6C74, SLIT1, GPR37L1, CHMP4A, FPR2, RAB1B, INKA1, SLC22A12, ANKRD44

Low expression (446):
RWDD1, CCDC25, CLCN5, CHURC1, ADAM9, SLC12A2, QTRT2, SAMD13, KNTC1, SNX2, TSLIG1, AP3B1, ATP6V1G1, DBT, EBF1, CLGN, LRRC70, ODR4, ARL8B, HLA-DRA, MTAP, EPHX2, GEMIN6, LRRN1, MARVELD2,
ATP5PF, BAZ2B, TMEM165, RIDA, SEM1, LOC344593, TRIM52, NDUFB3, RIT1, LOC100272217, MAPDA, UQCRBP1, CENPK, GPATCH11, SLC25A37, FANCM, BTN2A2, LAPTM4B, PTTG1IP, KIF15, METTL21A, FAM162A, SLC16A6, ABHD5, ING3,
SLC16A6P1, UQCRB, ERBIN, NEXN, FAM91A1, TYW3, KANSL1-AS1, UBTD1, ZNF800, UNC5B, COQ5, SPMIP4, ACOT13, FOXJ1, MYOF, RNF144B, NOL10, ALG14, RIGI, PRR18, LOC100132831, PRIMPOL, TACC1, DNAJC15, RPGR,
APOL6, SNX13, MRPL47, IFIT1, OPA1, BAG3, CDK2AP1, AHSP, SAXO1, MNS1, SMO, BTN3A2, FAM120A, FBXO38, NDUFS5P7, CCNY, LURAP1L, TRIB2, DDAH1, NOC3L, PRXL2C, SLC40A1, CDC14B, NPHS2, MIR99AHG,
SLC39A8, ADGRF5P2, CARD8, EFCAB14, HPS5, PIK3R3, CFAP300, RFX5, BMPR1B, SERPINB1, MFAP2, TCF7L2, DNAI7, LOC100129455, PRKCH, IL6ST, CTHRC1, HMMR, RDH10, GOLPH3L, HMBS, TNNC2, HERC2P4, ARL1, USP40,
PLEKHA2, DUSP16, MICOS10, SAT1, PGM3, NPTX2, SRGN, VCL, CD58, NOP58, P2RY14, PARD3, KIF5B, IFT25, AMPD3, RLN1, FGF14-AS2, ZC3HAV1, CCDC152, CFAP298, MT1E, SCLT1, GXYLT1, MRPL42, NDUFA6,
ARL4C, N4BP2, CNTRL, RARRES2, SCPEP1, GGACT, H4C16, EMILIN2, SNX24, PURA, KTN1-AS1, SMIM30, RSRC1, TPGS2, TMEM45A, CLEC2B, ATP5F1EP2, TMEM230, SMCO4, LOC283683, IFI44, ZNF267, TPD52L1, FLI1, CAPS2,
DHFR, C1orf54, CRISPLD1, DBI, HACD3, MFSD1, LOC284441, TGFBI, MIS18BP1, LINC00954, OR7E156P, TRIP6, ALDH5A1, LMOD1, AFG1L, SMIM10, ANKRD26, SELENOP, APOC1, PTAR1, KRT17P5, VAV3, MRPL13, ITPRID2, RDX,
TRIM29, VASP, ZIC3, PPIL4, RERGL, TCEAL9, PABPC4L, SLC60A2, NDUFAF8, ACADSB, BCAN, NEMF, FAM162B, DOCK1, MRPL35, SNTB1, SLC7A11, NACC2, BBIP1, DNAJB11, REXO1, NEK1, SLC38A6, FBXO5, SPAG5,
GBP4, LIMA1, AKAP12, SIX4, PRKG1, SPATA24, TTF2, SPRTN, CKMT2, LIMS1, ZEB1, NOTCH2, ZBTB8OSP1, IGFLR1, HPGD, LTBR, CENPN, PLEKHG1, LOC646626, AURKA, LARP7, MND1, CYTOR, LTN1, ACOX2,
RAB37, TTYH2, SLX4IP, CBL, CCDC191, GNG11, TRPS1, CEP120, FERMT1, CDKN2A, CCDC18, VPS13A, PLAU, SPICE1, TDRP, ROM1, CLMB, AKAP19, TNIP2, RFX2, NID2, TMED10, GEM, FXN, TMEM176A,
BMP2K, ITM2A, LOC100131294, TSPAN12, SSPN, HSPA14, SEMA5A, TSTD3P, DDR2, PRRC2C, DEPDC1, ITGA7, STAT1, HTR3C, UBE2F, TMEM182, BCHE, IFI44L, TRAM2, LGALS3, PAG1, HSP90AA1, LPIN1, MT1L, YBX3,
NXT2, MGC16275, LRR1, SKA3, MT1B, UBAP1L, DYNC2H1, HSPE1P7, TCEAL8, ZFAND6, COL11A1, HMOX1, LDLR, ADGRF5, TMEM126B, JAG1, TOR1AIP2, RBPMS, CALD1, DNMBP, ICAM3, WWC2-AS2, INPP4B, SERTAD4-AS1, OR2T6,
TSN, EPAS1, VAMP3, COX7B, CKS1B, CGRRF1, PALLD, ALDH1A1, TWSG1, PALD1, DNAJC25-GNG10, LINC02381, MANEA, PLA2G2A, HIBADH, CCDC80, GCH1, CEP112, LMAN1, CPNE8, RBIS, PHF19, COX7C, RCN2, POLR2M,
MORC4, RMDN1, BUB1, HLA-G, RLBP1, VAMP5, ARHGAP19, RELB, NIPSNAP2, DNAJC24, VPS50, ZMPSTE24, PMS2, EPB42, STK38L, TULP3, GMNN, MEIS3P1, SPOPL, NLRX1, RASSF4, GIMAP7, LEPROT, ACER3, UGGT2,
SKIC3, PSMA3, RIPK2, NUDT15, MIB1, CIROZ, WDFY3-AS2, ASCL4, SLC26A2, YES1, TBXAS1, PLCB4, NTSR2, ABCA1, MEI1, BRINP2, OR7E36P, ZFP90, ARHGAP42, PIPOX, ABRAXAS2, MSI2, CCDC68, RPA3, RAB12,
ZNF599, FKBP14, KRR1, LGALS1, CREB3L2, FBLN5, SLC36A4, SRP72, IQGAP2, DNAJC12, NDUFS5, POM121L9P, ITGA6, ATOSA, PPIC, ARFIP1, HSPE1, IFT74, LOC729305, ATF3, MT1H, MSH2, HSDL2, TMEM245, NES,
LPAR4, B3GALT1, E2F2, AGFG2, VPS4B, SNX3, CCR1, ZNF165, TRMT13, SEPHS1, ZBTB26, MMP2, TP53TG1, SIDT1, CDKN2B, SHC4, ALDH7A1, NPHP3, IRAK3, S100A16, OGFRL1
